Set: G45495MK
Species: Homo sapiens
Database: Enrichr library GlyGen Glycosylated Proteins 2022
Set type: proteins carrying a glycan
Resource: https://www.glygen.org/

Genes (66):
PTPRK DSC2 C1RL CHRDL2 TIMP1 NCR3LG1 BTN1A1 SERPINA1 CLU TNC C4A SERPING1 TNFSF13 CTSC GGT1 LUM CA6 SELENOP PROC CD40LG OLFM4 TNFRSF11B CD36 ITGA5 CSN1S1
MRC1 PIGR LRG1 CD74 ITIH4 THBS1 PLTP C4B KLK3 PSAP NBL1 LPL SOSTDC1 EPO BTD ANGPTL4 HP SIL1 KLK6 VTN JCHAIN CFI F11 FST PPT1
LTF LCN2 MFGE8 TLR2 QSOX1 TF ADAMDEC1 CP FUCA1 SERPINA3 CD14 TGOLN2 CTSB AZGP1 FSHB LGALS3BP
